# Thick eyebrow

Organism: Homo sapiens
Source: Enrichr library DisGeNET
Set type: genes associated with a disease
Resource: https://www.disgenet.org

Genes (73):
ABCC9, AFF4, ANKRD11, ARID1A, ARID1B, ARID2, ATP6V1B2, AUTS2, B3GAT3, BCOR, CCDC8, CDON, CHST3, CREBBP, CUL7, DOCK7, EP300, EXT1, FBXL4, FBXO31, FRMD4A, FUCA1, GNS, HDAC8, HECW2,
IARS2, IDUA, KCNH1, KCNJ8, KCNK9, KIFBP, KMT2A, LAS1L, MAN2B1, MAP3K7, MBD5, MGAT2, NAGLU, NBAS, NFIX, NIPBL, NOTCH2, NSUN2, OBSL1, PAX3, PHF6, RAD21, RET, RNF125, RPS23,
RPS6KA3, SETD5, SHANK3, SLC25A24, SLC35A2, SLC9A6, SMAD4, SMARCA4, SMARCB1, SMARCE1, SMC1A, SMC3, SOX11, SPECC1L, SUMF1, TAF6, TFAP2B, TMCO1, TP63, TRIO, TRPS1, VPS13B, WAC
